Organism: Homo sapiens
Source: Enrichr library Rare Diseases GeneRIF ARCHS4 Predictions
Set type: genes associated with a disease
Resource: https://www.ncbi.nlm.nih.gov/gene/about-generif

Genes (200):
ABCA2, ACSL6, ADAM11, ADAM22, ADCY1, ADGRB2, AGAP2, AK5, ANK2, APBB1, APLP1, ARNT2, ASPNAT, ATP1A2, ATP1A3, ATP1B2, ATP2B2, ATP2B3, B3GAT1, BRSK1, BSN, C11orf87, CA11, CABP1, CACNB4,
CADM2, CADM3, CALM1, CALM3, CALY, CAMK2A, CAMK2B, CAMK2N1, CASKIN1, CCK, CDK5R2, CEND1, CHD5, CHN1, CHRM1, CLIP3, CORO2B, CPLX1, CPLX2, CPNE6, CREG2, CTNND2, DIRAS1, DIRAS2, DLG2,
DLG4, DLGAP1, DNAJC6, DNM1, DNM3, DOCK3, DTNA, EPB41L1, FAIM2, FAM131B, FAM163B, FBXL16, GABBR1, GABBR2, GABRA1, GABRA4, GABRD, GALNT17, GAS7, GDI1, GNAO1, GPRC5B, GRIN1, GRIN2A, HAPLN4,
HCN1, HCN2, HPCA, HPCAL4, IDS, IQSEC3, JPH3, KCNA1, KCNA2, KCNC1, KCNC2, KCNH3, KCNJ10, KCNJ4, KCNJ9, KCNQ2, KCNS1, KCNT1, KIAA0513, KIF1A, KIF1B, KIF3C, KIF5A, KNDC1, LGI3,
LMTK3, LONRF2, LYNX1, MAP1A, MAPK8IP1, MAPK8IP2, MAPRE3, MAPT, MBP, MPPED1, MTURN, NAP1L2, NAPB, NCDN, NCS1, NDRG2, NDRG4, NGEF, NPTX1, NPTXR, NRGN, NRXN2, NYAP1, OLFM1, PACSIN1,
PAQR6, PCDHGC5, PDZD4, PEX5L, PHF24, PHYHIP, PIANP, PLEKHB1, PNMA2, PNMA8B, PPFIA4, PPP2R2C, PREPL, PRKAR1B, PRRT1, PRRT2, PSD, RAB3A, RAB6B, RAPGEF4, RASGRF1, RBFOX1, RBFOX3, RIMS3, RP5-1187M17.10,
RPH3A, RUNDC3A, SCAMP5, SCD5, SCN2A, SCN2B, SEPTIN3, SEPTIN4, SEPTIN5, SLC12A5, SLC17A7, SLC1A2, SLC22A17, SLC6A1, SLC6A17, SLC6A7, SLC8A2, SNAP25, SNAP91, SNCB, SNPH, SPTBN4, SRCIN1, STX1B, STXBP1,
SULT4A1, SV2A, SV2B, SYN1, SYN2, SYNGR1, SYNPR, SYP, SYT1, SYT11, TMEM130, TMEM151A, TMEM151B, TMEM59L, TMOD2, TPPP, TSPAN7, TUBB4A, UNC13A, UNC5A, VAMP2, VSNL1, YWHAG, YWHAH, ZNF365

Set: Epilepsy female restricted with mental retardation
